Organism: Homo sapiens
Source: miEAA, GO Annotations mature

microRNAs (18):
hsa-miR-29c-3p hsa-miR-200b-3p hsa-miR-204-5p hsa-miR-16-5p hsa-miR-221-3p hsa-miR-92a-3p hsa-miR-15b-5p hsa-miR-146a-5p hsa-miR-451a hsa-miR-137-3p hsa-miR-15a-5p hsa-miR-518b hsa-miR-29b-3p hsa-miR-27a-3p hsa-miR-23a-3p hsa-miR-195-5p hsa-miR-21-3p hsa-miR-29a-3p

microRNA set: positive regulation of apoptotic process (GO:0043065)
